Set: BL2882 (CHEK2)
Species: Homo sapiens
Database: Harmonizome dataset NURSA Protein Complexes
Set type: protein complex
Association: protein-protein complex associations by identification of protein in complex recovered using IP-MS
Measurement: protein complex by immuno-precipitation followed by mass spectrometry

Genes (267):
HNRNPR, RAVER1, SNRPB2, NUCLEOLIN, H1-1, NUMA1, SF3A1, HNRNPU, DDX17, USP39, RPL7A, BCAS2, SNRPD1, DDX5, ANLN, CCDC25, DDB1, HSPB1, CHERP, RPS19, RPLP2, PTBP1, SNRPD3, RBM10, KHDRBS1,
RANBP9, HSPA5, PSPC1, BRIX1, RPL21, RPS3, SNRPD2, VIM, RPL6, HSPA1A, RPS20, EHD1, RBM39, DDX3X, RPS27A, RPS6, DHX15, RUVBL2, RPL35, LUC7L, DDX50, ACTL6A, SART1, H2BC10, RPL37A,
RPS17, NPM1, EIF4A2, TRA2A, ZNF728, SNRPN, RPS2, RPL5, WRNIP1, RBM25, RPL10A, DCD, EWSR1, ZGPAT, ILF3, H1-10, PRPF31, HSP90AB1, RPL32, WTAP, HSPA1L, FASN, ADAR, TUBB4B, U2AF2,
SERPINA12, NONO, DBT, CPSF6, PRPF8, NOP16, TUBB, IDE, RPS24, RPS13, DDX3Y, PRPF6, RPL10, RPL36AL, SF3B1, RPL18, SRP14, TUBA3E, RPS12, POTED, RPLP1, SNRNP200, EIF4A3, RPS8, DLAT,
PPP1CC, DSP, PRDX1, CCAR1, PARP1, ZNF326, RPS25, MATR3, NKRF, SNRPG, U2SURP, DDX23, ILF2, DIDO1, CNOT1, H1-3, RPL38, HNRNPK, RPL7, ELP6, HNRNPA1, HRNR, VIRMA, PRPF19, TUBA1B,
RFC1, YLPM1, PUF60, DDX42, PDCD6, PCBP2, FNBP4, PRPF4, TUBA1C, GEMIN5, RBM6, RIF1, RPS11, CCAR2, RBMXL1, HSPA8, RPL14, TFIP11, RPL3, ZC3HAV1, RPS18, RPLP0, RPS7, SF3B2, RACGAP1,
RPL8, SF3B3, TOP1, CPSF7, MYH9, RPS14, SMU1, EBNA1BP2, RPS16, PABPC1, LSM4, EEF1G, SFPQ, NUDT21, SNRNP70, COPZ1, LSM2, HSPA1B, PRP4K, RPL23, CAPRIN1, TUBB3, RPL23A, DST, RPS9,
PPIH, CHEK2, TUBA4A, RBM14, NSUN4, ERRFI1, TOP2B, CD2BP2, TAF15, ACTC1, SNU13, RPL27, PCBP1, HNRNPA0, HNRNPH2, SNRPA1, SRSF7, H2AC8, TOP2A, EEF1A1, SF3A3, RPL13, HNRNPF, RPL15, TBL3,
SNRNP40, FUS, ACTB, EFTUD2, ZC3H13, RUVBL1, RPS23, HNRNPH3, HNRNPUL1, PRPF3, RPS15, RPL28, RPL31, SF3B4, RPRD2, IK, S100A9, RPL9, TARDBP, GTPBP4, RPL17P39, CCT2, EIF4A1, HNRNPM, RPS15A,
RPL35A, RPL24, CHLSN, RPS3A, RPL27A, DDX52, KIF23, RPS4X, RPL18A, RPS4Y1, PRPF40A, GATAD2B, CLASP1, HSPA6, RBM17, U2AF1, RPL19, RPS28, DDX21, HNRNPD, RBM15, ELP4, SCAF4, RPL4, RCN1,
RPL26L1, SNRPA, SNRNP27, SNRPE, HNRNPC, SNRPF, RPL22, HSP90AA1, G3BP1, GTF2I, ALYREF, RRM2, DHX9, HNRNPA2B1, RPL11, CBLL1, PAXBP1
